# PMC3470785-NIHMS377161-supplement-3.pdf-494-POU3F3 POU3F3

Organism: Homo sapiens
Source: Enrichr library Rummagene transcription factors
Set type: gene sets mined from supplementary tables of open-access papers
Resource: https://rummagene.com/

Genes (38):
ADAM17, APC, CALM1, CAPS2, CATSPER3, CFAP100, CLEC11A, CPSF1, CYP26C1, DDX39A, DEFB118, DEFB126, EIF4G2, EZR, FKRP, FRZB, GPRC5B, KNL1, KRT8, LAIR1, LAIR2, LHX3, LONP2, NANP, NIPSNAP1,
NLRP10, NUMB, OVOL1, PABPC1, PABPC3, PDLIM5, RGS2, SAT1, STIM2, TAF1C, WDR1, YPEL1, ZNF524

Study: PMC3470785
